Organism: Candida parapsilosis CDC317
Source: Gene Ontology annotations
Aspect: biological process
Evidence codes: IEA electronic annotation

Genes annotated directly (2):
- CPAR2_805630 (FTR1 family protein): acts upstream of or within, IEA
- FTH2 (Fth2p): acts upstream of or within, IEA

Further genes annotated to more specific terms (4):
FET3, FTR1, FRP1, FRP2

GO term: iron ion transmembrane transport
A process in which an iron ion is transported from one side of a membrane to the other by means of some agent such as a transporter or pore.
Identifier: GO:0034755
Synonyms: iron ion membrane transport; transmembrane iron transport
Parent terms: is a iron ion transport; is a monoatomic cation transmembrane transport
Child terms with annotated genes: iron ion import across plasma membrane (4)
